# GRPEL2

Organism: Homo sapiens
Source: Harmonizome dataset Pathway Commons Protein-Protein Interactions
Set type: interacting protein
Association: protein-protein associations from low-throughput or high-throughput protein-protein interaction data
Measurement: association by data aggregation

GrpE-like 2, mitochondrial (E. coli).  (NCBI Entrez Gene Database, 134266)

Genes (9):
- UBC (ubiquitin C)
- ELAVL1 (ELAV like RNA binding protein 1)
- FXN (frataxin)
- HSPD1 (heat shock protein family D (Hsp60) member 1)
- NRF1 (nuclear respiratory factor 1)
- HSCB (HscB mitochondrial iron-sulfur cluster cochaperone)
- HSPA4 (heat shock protein family A (Hsp70) member 4)
- PMPCB (peptidase, mitochondrial processing subunit beta)
- PMPCA (peptidase, mitochondrial processing subunit alpha)

Link: http://www.ncbi.nlm.nih.gov/gene/134266
